Organism: Danio rerio
Source: FishEnrichr library GO Biological Process 2018
Set type: genes annotated to a Gene Ontology biological process

Genes (53):
- apbb2b (amyloid beta precursor protein binding family B member 2b)
- bach1b (BACH transcriptional regulator 1b)
- bach2a (BACH transcriptional regulator 2a)
- bach2b (BACH transcriptional regulator 2b)
- brca2 (BRCA2 DNA repair associated)
- ctcf (CCCTC-binding factor (zinc finger protein))
- dacha (dachshund a)
- dachb (dachshund b)
- dachc (dachshund c)
- dachd (dachshund d)
- gli1 (GLI family zinc finger 1)
- gli3 (GLI family zinc finger 3)
- hmga1b (high mobility group AT-hook 1b)
- hmga2 (high mobility group AT-hook 2)
- hmgb1a (high mobility group box 1a)
- hmgb1b (high mobility group box 1b)
- hmgb2a (high mobility group box 2a)
- hmgb2b (high mobility group box 2b)
- hmgb3a (high mobility group box 3a)
- hmgb3b (high mobility group box 3b)
- jmjd1ca (jumonji domain containing 1Ca)
- jmjd1cb (jumonji domain containing 1Cb)
- mlf1 (myeloid leukemia factor 1)
- mlf2 (myeloid leukemia factor 2)
- ncoa2 (nuclear receptor coactivator 2)
- nfil3 (nuclear factor, interleukin 3 regulated)
- nfil3-2 (nuclear factor, interleukin 3 regulated, member 2)
- nfil3-4 (nuclear factor, interleukin 3 regulated, member 4)
- nfil3-5 (nuclear factor, interleukin 3 regulated, member 5)
- nr1h4 (nuclear receptor subfamily 1, group H, member 4)
- nr1i2 (nuclear receptor subfamily 1, group I, member 2)
- nr5a2 (nuclear receptor subfamily 5, group A, member 2)
- ptf1a (pancreas associated transcription factor 1a)
- rreb1a (ras responsive element binding protein 1a)
- rreb1b (ras responsive element binding protein 1b)
- sall1a (spalt-like transcription factor 1a)
- sall1b (spalt-like transcription factor 1b)
- sall3a (spalt-like transcription factor 3a)
- sall3b (spalt-like transcription factor 3b)
- sbno1 (strawberry notch homolog 1 (Drosophila))
- sebox (SEBOX homeobox)
- si:ch211-241b2
- si:ch211-79k12
- si:ch73-221f6
- sox19a (SRY-box transcription factor 19a)
- sox19b (SRY-box transcription factor 19b)
- tbx5a (T-box transcription factor 5a)
- vezf1a (vascular endothelial zinc finger 1a)
- wtip (WT1 interacting protein)
- zgc:165514 (zgc:165514)
- znf1171 (zinc finger protein 1171)
- znf423 (zinc finger protein 423)
- znf76 (zinc finger protein 76)

Gene list: atp1b4
